GO term: prevention of polyspermy
Species: Macaca mulatta
Database: Gene Ontology annotations
Description: The negative regulation of fertilization process that takes place as part of egg activation, ensuring that only a single sperm fertilizes the egg.
Identifier: GO:0060468
Synonyms: negative regulation of fertilization involved in egg activation; polyspermy block
Parent terms: is a negative regulation of fertilization; part of egg activation
Child terms with annotated genes: cortical granule exocytosis (1)
Aspect: biological process
Evidence codes: IBA biological aspect of ancestor; IEA electronic annotation

Genes annotated directly (4):
- ASTL (astacin like metalloendopeptidase): involved in, IBA; IEA
- ZP1 (zona pellucida glycoprotein 1): involved in, IBA
- ZP4 (zona pellucida glycoprotein 4): involved in, IBA
- ZP2 (zona pellucida glycoprotein 2): involved in, IBA; IEA

Further genes annotated to more specific terms (1):
- MYH9 (myosin heavy chain 9)
